Compound: compound 13 [PMID: 34333981]
Species: Homo sapiens
Database: Probes & Drugs

Targets (11):
- NTRK1 (neurotrophic receptor tyrosine kinase 1): biochemical pActivity 6.55
- TYK2 (tyrosine kinase 2): inhibitor; biochemical pActivity 7.32
- STK16 (serine/threonine kinase 16): inhibitor; biochemical pActivity 7.09
- BMP2K (BMP2 inducible kinase): inhibitor; biochemical pActivity 7.4; cellular pActivity 5.52
- TBK1 (TANK binding kinase 1): biochemical pActivity 6.72; cellular pActivity 5.21
- MKNK2 (MAPK interacting serine/threonine kinase 2): biochemical pActivity 6.0
- CSNK2A2 (casein kinase 2 alpha 2): biochemical pActivity 5.64
- AAK1 (AP2 associated kinase 1): inhibitor; biochemical pActivity 7.13
- NUAK2 (NUAK family kinase 2): biochemical pActivity 6.05
- BMPR2 (bone morphogenetic protein receptor type 2): biochemical pActivity 6.31
- NUAK1 (NUAK family kinase 1): biochemical pActivity 6.5
